Organism: Homo sapiens
Source: Harmonizome dataset HMDB Metabolites of Enzymes
Set type: metabolite
Association: protein-metabolite associations by manual literature curation
Measurement: association by literature curation

Genes (34):
- APOA1 (apolipoprotein A1)
- APOA4 (apolipoprotein A4)
- APOA5 (apolipoprotein A5)
- APOB (apolipoprotein B)
- APOC3 (apolipoprotein C3)
- APOE (apolipoprotein E)
- CD36 (CD36 molecule (CD36 blood group))
- CEL (carboxyl ester lipase)
- CES1 (carboxylesterase 1)
- CETP (cholesteryl ester transfer protein)
- CPT1A (carnitine palmitoyltransferase 1A)
- CPT1B (carnitine palmitoyltransferase 1B)
- CPT2 (carnitine palmitoyltransferase 2)
- DGAT1 (diacylglycerol O-acyltransferase 1)
- DGAT2 (diacylglycerol O-acyltransferase 2)
- LIPA (lipase A, lysosomal acid type)
- LIPC (lipase C, hepatic type)
- LIPE (lipase E, hormone sensitive type)
- LIPF (lipase F, gastric type)
- LIPG (lipase G, endothelial type)
- LPL (lipoprotein lipase)
- MGLL (monoglyceride lipase)
- MOGAT1 (monoacylglycerol O-acyltransferase 1)
- MOGAT2 (monoacylglycerol O-acyltransferase 2)
- MOGAT3 (monoacylglycerol O-acyltransferase 3)
- MTTP (microsomal triglyceride transfer protein)
- P4HB (prolyl 4-hydroxylase subunit beta)
- PLB1 (phospholipase B1)
- PNLIP (pancreatic lipase)
- PNLIPRP1 (pancreatic lipase related protein 1)
- PNLIPRP2 (pancreatic lipase related protein 2 (gene/pseudogene))
- PNPLA3 (patatin like domain 3, 1-acylglycerol-3-phosphate O-acyltransferase)
- PNPLA4 (patatin like domain 4, phospholipase and triacylglycerol lipase)
- SLC27A1 (solute carrier family 27 member 1)

Set: TG(22:5(4Z,7Z,10Z,13Z,16Z)/20:4(5Z,8Z,11Z,14Z)/22:5(4Z,7Z,10Z,13Z,16Z))
Link: http://www.hmdb.ca/metabolites/HMDB55061
